# Amrinone

Organism: Homo sapiens
Source: DSigDB
Evidence: approved drug, ChEMBL activity

Targets (13):
- MAPT (microtubule associated protein tau): Potency 1412.5 nM; Potency 3548.1 nM; Potency 4466.8 nM; Potency 1995.3 nM
- EHMT2 (euchromatic histone lysine methyltransferase 2): Potency 5623.4 nM; Potency 44668.4 nM
- KDM4E (lysine demethylase 4E): Potency 1122.0 nM
- HIF1A (hypoxia inducible factor 1 subunit alpha): Potency 3981.1 nM
- POLI (DNA polymerase iota): Potency 10000.0 nM
- ALDH1A1 (aldehyde dehydrogenase 1 family member A1): Potency 11220.2 nM
- CYP1A2 (cytochrome P450 family 1 subfamily A member 2): AC50 15848.9 nM
- ALOX15 (arachidonate 15-lipoxygenase): Potency 12589.3 nM
- CYP3A4 (cytochrome P450 family 3 subfamily A member 4): Potency 19952.6 nM
- HSD17B10 (hydroxysteroid 17-beta dehydrogenase 10): Potency 10000.0 nM
- CYP2C19 (cytochrome P450 family 2 subfamily C member 19): AC50 5011.87 nM; Potency 5011.9 nM
- VDR (vitamin D receptor): Potency 19952.6 nM
- THRB (thyroid hormone receptor beta): Potency 14125.4 nM
